Organism: Homo sapiens
Source: MSigDB 2026.2.Hs, GO biological process

Members (15):
CELF3 CELF4 CLNS1A DAZAP1 NCBP1 NUP98 PRDX6 PRMT5 RBMX RPS6KB1 SNW1 STH THRAP3 TRA2B WDR77

Gene set: GOBP_POSITIVE_REGULATION_OF_MRNA_SPLICING_VIA_SPLICEOSOME
positive regulation of mRNA splicing, via spliceosome
Exact source: GO:0048026
